GO term: membrane protein proteolysis
Species: Danio rerio
Database: Gene Ontology annotations
Description: The proteolytic cleavage of a transmembrane protein leading to the release of its intracellular or ecto-domains.
Identifier: GO:0033619
Parent terms: is a proteolysis
Child terms with annotated genes: membrane protein ectodomain proteolysis (9); membrane protein intracellular domain proteolysis (1)
Aspect: biological process
Evidence codes: IBA biological aspect of ancestor

Genes annotated directly (2):
- hm13 (histocompatibility (minor) 13): involved in, IBA
- sppl2b (signal peptide peptidase like 2B): involved in, IBA

Further genes annotated to more specific terms (9):
- psen2 (presenilin 2)
- adam17a (ADAM metallopeptidase domain 17a)
- adam17b (ADAM metallopeptidase domain 17b)
- si:ch1073-396h14.1 (si:ch1073-396h14.1)
- rbmx (RNA binding motif protein X-linked)
- adam10a (ADAM metallopeptidase domain 10a)
- bace2 (beta-secretase 2)
- adam19b (ADAM metallopeptidase domain 19b)
- psen1 (presenilin 1)
